# renal vesicle progenitor cell differentiation (GO:0072184)

Organism: Homo sapiens
Source: miEAA, GO Annotations indirect mature

microRNAs (4):
- hsa-miR-200c-3p
- hsa-miR-21-5p
- hsa-miR-451a
- hsa-miR-93-5p
